Organism: Homo sapiens
Source: DGIdb

Targets (15):
- NTF3 (neurotrophin 3): NCI
- PRL (prolactin): NCI
- CYP2A6 (cytochrome P450 family 2 subfamily A member 6): PharmGKB
- CHRM2 (cholinergic receptor muscarinic 2): agonist; GuideToPharmacology, TEND, TdgClinicalTrial
- CHAT (choline O-acetyltransferase): NCI
- CHRM3 (cholinergic receptor muscarinic 3): agonist; ChEMBL, GuideToPharmacology, TdgClinicalTrial
- NTRK1 (neurotrophic receptor tyrosine kinase 1): NCI
- KDM4E (lysine demethylase 4E): DTC
- CHRM5 (cholinergic receptor muscarinic 5): agonist; GuideToPharmacology, TTD
- CHRM1 (cholinergic receptor muscarinic 1): agonist; ChEMBL, DTC, GuideToPharmacology, TEND, TdgClinicalTrial
- CHRM4 (cholinergic receptor muscarinic 4): agonist; GuideToPharmacology
- FOS (Fos proto-oncogene, AP-1 transcription factor subunit): NCI
- BDNF (brain derived neurotrophic factor): NCI
- NTRK2 (neurotrophic receptor tyrosine kinase 2): NCI
- ABCC1 (ATP binding cassette subfamily C member 1 (ABCC1 blood group)): NCI

Compound: PILOCARPINE HYDROCHLORIDE
